# microprocessor complex

Organism: Canis lupus familiaris
Source: Gene Ontology annotations
Aspect: cellular component
Evidence codes: IBA biological aspect of ancestor; IEA electronic annotation

A protein complex that binds to heme and to pri-miRNAs, and is required for the formation of a pre-microRNA (pre-miRNA), the initial step of microRNA (miRNA) biogenesis. The complex is composed of the double-stranded-RNA-specific RNase Drosha (also called RNASEN) and the RNA-binding protein DGCR8 (heme-free or heme-bound forms). Within the complex, DGCR8 function as a molecular anchor necessary for the recognition of pri-miRNA at dsRNA-ssRNA junction and directs RNASEN/Drosha to cleave the 3' and 5' strands of a stem-loop to release hairpin-shaped pre-miRNAs.

Genes annotated directly (3):
- DGCR8 (DGCR8 microprocessor complex subunit): part of, IEA; IBA
- DROSHA (drosha ribonuclease III): part of, IBA; IEA
- MRPL44 (mitochondrial ribosomal protein L44): part of, IEA

Identifier: GO:0070877
Parent terms: is a nuclear protein-containing complex; is a ribonuclease III complex
